Organism: Homo sapiens
Source: ChEA3 tissue library, innate immunity
Content: genes co-expressed with the factor in samples of this tissue

Co-expressed genes (300):
TOMM22 STOML2 NHP2 PSMB1 COPS3 PDCD6 TUFM ADSL MRPS7 ATP5MC1 NUDT16L1 ATIC EEF1E1 SNRNP25 MRPL48 EIF2B1 MRPL11 PARK7 UBL7 RP11-345J4.5 NUDT5 C1QBP FIBP EIF3I HMBS
COX5A POLR2G MRPS15 SNUPN SSBP1 SAAL1 NDUFS3 RPL7 EMC4 EIF2B3 SLC25A3 RPL10A HDDC2 HDDC3 SNRPD2 RP11-572P18.1 RTRAF SNRNP40 ATP5PO XTBD1 POP7 SNRPC RP11-423H2.1 METTL23 EXOSC5
COPS5 PHB1 MRPL13 APRT EXOSC7 RPS5 POP4 NDUFA12 SAMM50 SNRPE MRPS12 MRPL16 NAA10 ATP5F1C RPL3 MRPS34 ANAPC16 PSMA1 AKR7A2 RPF1 METTL5 HDAC1 NACA UMPS MRPS18B
RPA2 ATP5MC3 BTF3 NDUFAB1 DCTPP1 SNRPG CYC1 POP5 CHCHD3 EIF3L RPS6 PPIA FAU SRP14 RPL8 DCPS ATP5PB CNPY2 TBL3 THYN1 MRPL55 TOMM5 DUS2 ATP5IF1 PSMA7
NDUFB10 MYCBP RPS12 TMEM223 HAUS1 NT5C NUP37 ECHDC1 RACK1 NME2 MRPS35 LAMTOR5 RBBP7 DNAJC19 NOA1 HSD17B7 UFC1 RPS3A RPL18 ALKBH3 TSTD1 SEC11C CCNDBP1 UQCRC1 SELENOH
IMP4 NUP88 NXT1 NDUFS8 PPIAP22 MRPS16 PSMB3 DDX28 SNU13 SLC25A5 CDK5RAP1 EIF6 RPP30 PSMB6 POLR3K SLX1A NUBP2 RPL17 SLIRP JTB EIPR1 BUD23 ALG5 NUP42 RPS13
GFUS ACP1 ATP5F1B GHITM H2AZ1 VDAC3 GSTP1 EXOSC1 EEF1B2 RPA3 NOL12 RNASEH2A PSME1 SRSF7 UCHL3 RPL29 RPL19 ASTE1 HINT1 GATB POLD2 NME1 C19orf48P SLC39A3 EIF3K
ALG3 MRPS27 MYL12B MDH2 TRUB2 UQCRFS1 MRPS28 HSD17B10 CHCHD2 ZSWIM7 MRPL58 CDC123 YWHAB MCTS1 SNX17 MRM1 TFB1M SRI SEC13 CNBP AIP LSM7 ZNF511 MRPL40 ALG8
SUCLG1 TXN2 QTRT1 DDX39A ABT1 RPL7A NPM3 NDUFV2 H4C3 ACOT8 WDR18 NSMCE1 RPS18 GRPEL1 MRPL3 SMIM26 PAXX NUDT22 ATP5MC2 HMOX2 MRPL24 MRPL36 RPLP0 TOMM6 GEMIN7
OAZ1 MPG IFT25 VPS25 IDH3G COQ4 ALKBH2 CORO1A MRPS18C SKIC8 MRPL57 WDR77 EIF4EBP1 PSMC5 MUTYH H3P6 SPCS1 RPS14 FARS2 MRPL34 BZW2 UQCRH HAT1 TBC1D10C RUVBL2
YDJC RPL31 AIMP2 TRAPPC3 ANAPC5 ATP5F1D MCM5 CLPP MEA1 SIVA1 SNRPB PTDSS1 WRAP73 SS18L2 COG2 ECSIT PSMD13 MRPL15 GSTK1 LSM10 CPSF3 SCFD2 NSMCE4A COA3 ECH1
HAX1 IMP3 WASHC3 YIF1A RPL15 ARPC2 MTCH2 LIPT2 RFC2 CCT8 HMGB1P5 ATP23 RPS23 NUTF2 RNASEH2C HVCN1 MRPL51 BABAM1 ELP6 MMADHC FDXACB1 COMMD8 GALK1 EMG1 RPS15

Transcription factor: GTF3A (general transcription factor IIIA)
